Organism: Rattus norvegicus
Source: Gene Ontology annotations
Aspect: molecular function
Evidence codes: IEA electronic annotation; ISO sequence orthology

Genes annotated directly (1):
- Cd4 (Cd4 molecule): enables, IEA; ISO

GO term: interleukin-16 binding
Binding to interleukin-16.
Identifier: GO:0042011
Synonyms: IL-16 binding
Parent terms: is a cytokine binding
